chondroitin sulfate proteoglycan biosynthetic process
Danio rerio, FishEnrichr library Phenotype GeneRIF

Set type: genes linked to the term through PubMed papers that mention both

Genes (13):
192346, adgrg6, b3gat3, dpt, dre-mir-143-1, ext2, extl3, hmmr, igf2bp1, nppa, nppb, uxs1, vwa2
